Chief cell, Stomach, Gastric Adenocarcinoma
Homo sapiens, CellMarker 2.0

Papers: Single-Cell Atlas of Lineage States, Tumor Microenvironment, and Subtype-Specific Expression Programs in Gastric Cancer. Cancer discovery 2021 (PMID 34642171)
Tissue: Stomach
Condition: Gastric Adenocarcinoma

Marker genes (2):
- LIPF (lipase F, gastric type): experiment (PMID 34642171)
- PGA3 (pepsinogen A3): experiment (PMID 34642171)
